# dUTP diphosphatase activity

Organism: Saccharomyces cerevisiae S288C
Source: Gene Ontology annotations
Aspect: molecular function
Evidence codes: IBA biological aspect of ancestor; IDA direct assay; IEA electronic annotation; IMP mutant phenotype; RCA reviewed computational analysis

Catalysis of the reaction: dUTP + H2O = dUMP + H+ + diphosphate.

Genes annotated directly (2):
- DUT1 (bifunctional dITP/dUTP diphosphatase): enables, IDA PMID:21548881; IMP PMID:21548881; IMP PMID:8223452; IEA; 2 more
- HAM1 (nucleoside triphosphate pyrophosphohydrolase HAM1): enables, IDA PMID:17899088

Identifier: GO:0004170
Synonyms: dUTP pyrophosphatase activity
Parent terms: is a nucleoside triphosphate diphosphatase activity
